# fructose 6-phosphate metabolic process

Organism: Schizosaccharomyces pombe
Source: Gene Ontology annotations
Aspect: biological process
Evidence codes: IBA biological aspect of ancestor; IEA electronic annotation

The chemical reactions and pathways involving fructose 6-phosphate, also known as F6P. The D-enantiomer is an important intermediate in glycolysis, gluconeogenesis, and fructose metabolism.

Genes annotated directly (1):
- pfk1 (6-phosphofructokinase): involved in, IEA; IBA

Identifier: GO:0006002
Synonyms: fructose 6-phosphate metabolism
Parent terms: is a organophosphate metabolic process; is a carbohydrate derivative metabolic process
